Organism: Homo sapiens
Source: ChEA3 tissue library, lymphatic
Content: genes co-expressed with the factor in samples of this tissue

Co-expressed genes (300):
WAPL, LIG4, KPNA4, PAFAH1B1, PIK3CA, EDEM1, MAN2A1, ZBTB34, TAB2, DGKE, CACUL1, PWWP2A, ICE1, BBX, PTP4A2, PIKFYVE, KDM5A, HES3, DICER1, ZNF134, PHF3, RSF1, MGA, ZNF280B, YY1,
FAM117B, SLX4IP, GSK3B, LIN28B, LY75, CRKL, FNIP1, SLC36A1, IFNAR1, GABRA1, ZNF286A, PRG3, RFX7, PKN2, NSD1, LZTFL1, BTBD7, MAP3K2, CPSF2, KAT6A, SLC30A6, AFTPH, PLEK2, PSMB11, CEP350,
CTD-2207O23.3, NUP50, ZFX, C6orf120, JMJD1C, OSBPL8, PAPOLA, SRRD, TRIP12, GNA13, PNMA8A, ZDHHC2, PM20D2, CEP97, STOX1, TRIML2, GCNT4, KLK1, ZBTB18, ZNF585B, MED13, BRWD3, TOP2B, AFG1L, CAPN7,
CALN1, SMC3, ETV6, TCP11L2, ELF1, TRBV7-1, IRS4, TNKS2, NIN, BAZ1A, EIF4G2, VPS4B, ACVR2B, FLT3, ARFGEF1, ZNF641, ITCH, CNOT2, RAB42, TRBV24-1, ZSWIM6, HIC2, CHD1, ST8SIA2, ZNF43,
REST, SETD2, CHGB, AXIN2, BACH2, TAPT1, CTD-2651B20.5, NUP153, PHF20, ZSCAN12, ZNF675, CNOT1, PIAS1, STAG2, TCF7, RAG1, N4BP1, BEST3, AP3B2, MYCBPAP, FBXL4, DCP2, OXSR1, AEBP2, CD3G,
NOL9, KDM3A, ZBED2, NIPBL, CTD-2339M3.1, PUM2, IGKV3D-15, SMAD4, STYX, SP1, CD1B, ZNF124, CH17-212P11.5, NEK5, NFE2L3, SENP1, AC018755.16, NXPH2, DLEU7, NOL8, ZNF626, CSNK1G3, DEFA8P, CCL25, SLFN5,
LRRC4, TBL1X, SHOC2, GATAD2B, TAFA2, DNAAF6, BRPF3, ARID4B, KCNJ5-AS1, SELL, CD1E, BIRC2, DEFA6, AGTR2, XPO4, ZNF473, TBATA, CD2AP, CTD-2554C21.1, RAP2B, ACAP2, POU2F1, RPS6KB1, ZC3HAV1, ZNF229,
XPR1, FOXN1, DDX18, SLC17A8, GTF3C4, RICTOR, AC020550.7, RPRD2, CREBRF, TASOR, PHC3, SLC46A2, ZNF483, STAM2, GRAMD4P3, RBL1, RP5-994D16.11, USP32, CCDC27, OARD1, PCGF5, RP11-47G11.2, GJB6, ATL2, RP11-1348G14.1,
XRN1, HIVEP1, ATP5MFP6, SLC12A6, SPMIP4, RNMT, MFSD1P1, STMND1, CA14, ALMS1, TSPYL3, WDR44, PAFAH2, RBM27, IGF1R, SLC35F3, ZBTB24, ZNF281, TLK2, PDK1, GPBP1, MAK16, DTX3L, NCBP3, ALG9,
TMPRSS12, CCNG2, LAIR1, KMT2A, PRSS16, DNAJC13, LMOD3, TMEM236, ATP11B, ASCL1, ZNF106, FOXK1, ARL5C, ATP7A, USP24, CUL3, AGO3, PHIP, ANKRD49, MYO9A, IGKJ4, RAB3GAP1, RSBN1, TSEN2, TRBV6-6,
STK24, ZFP14, RNF169, ZNF551, ARID3A, ERCC6L2, PBRM1, ZC3H11A, ZNF750, RP11-791G16.2, GJA3, USP9X, FBXL20, AMBRA1, SPAST, ASZ1, GOLGA5P1, CRIPTO, ZNF639, EDAR, BRAF, PTBP3, ZNF8, PRR14L, FYB1,
SOS2, PRRC2C, ZBTB44, PDS5A, USP34, MTMR1, TAS2R64P, MPP4, HDAC4, CBX5, KCNJ14, XCR1, TNRC6B, AIG1P1, PLCL1, MAML2, RPS7P11, CNTNAP2, AC024060.1, ZBTB39, SAMD12, KIAA1958, KIF20B, SCAI, CH507-42P11.1

Transcription factor: PLAG1 (PLAG1 zinc finger)
